BL2756 (CRABP2)
Homo sapiens, Harmonizome dataset NURSA Protein Complexes

Set type: protein complex
Association: protein-protein complex associations by identification of protein in complex recovered using IP-MS
Measurement: protein complex by immuno-precipitation followed by mass spectrometry

Genes (32):
AKAP8, ATP11A, CLPX, CYP2J2, DAAM1, DCD, DDX39A, EEF1A2, EEF1G, FADD, FAN1, HSP90AA1, HSPA5, HSPA8, HSPB1, LIMS2, MAP4K4, NUMA1, PRDX1, RBBP7, RUVBL1, RUVBL2, SSPN, SYCP2L, TOP2A,
TUBA1C, TUBA3E, TUBB, TUBB2A, TUBB4B, TUBB6, ZMYM2
